Organism: Homo sapiens
Source: miEAA, miRPathDB GO Biological process mature

microRNAs (7):
hsa-miR-181b-5p hsa-miR-138-5p hsa-miR-155-5p hsa-miR-376c-3p hsa-miR-34a-5p hsa-miR-365a-3p hsa-miR-374c-3p

microRNA set: cellular component disassembly involved in execution phase of apoptosis
